Organism: Rattus norvegicus
Source: Rat Genome Database disease ontology annotations
Evidence codes: ISO sequence orthology; ISS sequence or structural similarity

Genes annotated directly (1):
- Thoc2 (THO complex subunit 2): ISO from OMIM; ISO from ClinVar PMID:25741868; ISS from MouseDO

Disease: X-linked intellectual disability-short stature-overweight syndrome
A syndromic X-linked intellectual disability characterized by borderline to severe intellectual disability often associated with speech delay, short stature, elevated body mass index, and a truncal obesity pattern in older males that has material basis in hemizygous mutation in the THOC2 gene on chromosome Xq25.
Identifier: DOID:0112056
Synonyms: Kumar type of X-linked syndromic intellectual developmental disorder; MRX12; MRX35; MRXSK; XLID12; X-linked intellectual developmental disorder 12
Parent terms: is a syndromic X-linked intellectual disability; is a X-linked recessive disease
